# alcohol-related birth defects

Organism: Saccharomyces cerevisiae S288C
Source: Alliance of Genome Resources disease annotations
Evidence codes: IEA electronic annotation

A fetal alcohol spectrum disorder that results in damage to organs, bones, or muscles due to prenatal alcohol exposure.

Associated genes (1):
- YPK3 (putative protein kinase YPK3): implicated via orthology, IEA based on RPS6KA1 (Hsa)

Identifier: DOID:0050668
Synonyms: alcohol fetopathy; alcohol-related birth defect; ARBD
Parent terms: is a fetal alcohol spectrum disorder
